# proteasome core complex

Organism: Homo sapiens
Source: Gene Ontology annotations
Aspect: cellular component
Evidence codes: IBA biological aspect of ancestor; IDA direct assay; IEA electronic annotation; IPI physical interaction; ISS sequence or structural similarity; NAS non-traceable author statement

A multisubunit barrel shaped endoprotease complex, which is the core of the proteasome complex.

Genes annotated directly (20):
- PSMA1 (proteasome 20S subunit alpha 1): part of, IPI PMID:34702852; IDA PMID:34711951; IEA; ISS
- PSMA2 (proteasome 20S subunit alpha 2): part of, IPI PMID:34702852; IDA PMID:34711951; IEA; ISS
- PSMA3 (proteasome 20S subunit alpha 3): part of, IDA PMID:19208651; IPI PMID:34702852; IDA PMID:34711951; IEA
- PSMA4 (proteasome 20S subunit alpha 4): part of, IPI PMID:34702852; IDA PMID:34711951; IEA; ISS
- PSMA5 (proteasome 20S subunit alpha 5): part of, IPI PMID:34702852; IDA PMID:34711951; IEA; ISS
- PSMA6 (proteasome 20S subunit alpha 6): part of, NAS PMID:1888762; IPI PMID:34702852; IDA PMID:34711951; IEA; 1 more
- PSMA7 (proteasome 20S subunit alpha 7): part of, IPI PMID:34702852; IDA PMID:34711951; IEA; ISS
- PSMA8 (proteasome 20S subunit alpha 8): part of, IEA
- PSMB1 (proteasome 20S subunit beta 1): part of, IPI PMID:34702852; IDA PMID:34711951; IEA; ISS; 1 more
- PSMB10 (proteasome 20S subunit beta 10): part of, IEA; ISS
- PSMB11 (proteasome subunit beta 11): part of, IEA
- PSMB2 (proteasome 20S subunit beta 2): part of, IPI PMID:34702852; IDA PMID:34711951; IEA; ISS
- PSMB3 (proteasome 20S subunit beta 3): part of, IPI PMID:34702852; IDA PMID:34711951; IEA; ISS
- PSMB4 (proteasome 20S subunit beta 4): part of, IPI PMID:34702852; IDA PMID:34711951; IEA; ISS
- PSMB5 (proteasome 20S subunit beta 5): part of, IPI PMID:34702852; IDA PMID:34711951; IEA; ISS
- PSMB6 (proteasome 20S subunit beta 6): part of, IPI PMID:34702852; IDA PMID:34711951; IEA; ISS
- PSMB7 (proteasome 20S subunit beta 7): part of, IPI PMID:34702852; IDA PMID:34711951; IEA; ISS
- PSMB8 (proteasome 20S subunit beta 8): part of, IEA; ISS
- PSMB9 (proteasome 20S subunit beta 9): part of, IEA; ISS
- PSMF1 (proteasome inhibitor subunit 1): part of, NAS PMID:10764772

Identifier: GO:0005839
Synonyms: macropain
Parent terms: is a intracellular protein-containing complex; is a catalytic complex; part of proteasome complex
Child terms with annotated genes: proteasome core complex, alpha-subunit complex (8); proteasome core complex, beta-subunit complex (11)
